DUSP11 (Homo sapiens): relations recorded in curated interaction databases

DUSP11 interacts with AHCYL1 (BioGRID) [PMID 33961781]; AHCYL2 (IntAct/BioGRID) [PMID 28514442, 33961781]; APBA3 (IntAct/BioGRID) [PMID 28514442, 33961781]; APOBEC3C (BioGRID) [PMID 33961781]; APOBEC3D (IntAct/BioGRID) [PMID 28514442, 33961781]; ATXN1 (BioGRID) [PMID 29852174]; BMI1 (BioGRID) [PMID 24457600]; CAMK2A (BioGRID) [PMID 33961781]; CIAO1 (IntAct/BioGRID) [PMID 24981860]; DAP3 (BioGRID) [PMID 27432908]; DDX39A (BioGRID) [PMID 32393512]; ELAVL1 (BioGRID) [PMID 19322201]; ESR1 (IntAct/BioGRID) [PMID 31527615]; FAM120A (BioGRID) [PMID 33961781]; FBLN5 (BioGRID) [PMID 33961781]; FBXW11 (BioGRID) [PMID 25515538]; FGF3 (IntAct/BioGRID) [PMID 28514442, 33961781]; GLI4 (BioGRID) [PMID 33961781]; HNF4A (BIND) [PMID 14988562]; HNRNPA1 (IntAct/BioGRID) [PMID 26186194, 26496610, 28514442, 33961781]; HNRNPC (BioGRID) [PMID 33961781]; HNRNPCL2 (BioGRID) [PMID 33961781]; HNRNPUL2 (BioGRID) [PMID 33961781]; KCTD12 (BioGRID) [PMID 33961781]; KCTD17 (BioGRID) [PMID 26186194].
DUSP11 interacts with KIF11 (IntAct/BioGRID) [PMID 26496610]; KLHL40 (IntAct/BioGRID) [PMID 28514442, 33961781]; LIN28A (BioGRID) [PMID 33961781]; MRPL13 (BioGRID) [PMID 27432908]; MRPL15 (BioGRID) [PMID 27432908]; MRPL18 (BioGRID) [PMID 27432908]; MRPL19 (BioGRID) [PMID 27432908]; MRPL21 (BioGRID) [PMID 27432908]; MRPL22 (BioGRID) [PMID 27432908]; MRPL24 (BioGRID) [PMID 27432908]; MRPL38 (BioGRID) [PMID 27432908]; MRPL4 (BioGRID) [PMID 27432908]; MRPL44 (BioGRID) [PMID 27432908]; MRPL50 (BioGRID) [PMID 27432908]; MRPS10 (BioGRID) [PMID 27432908]; MRPS11 (BioGRID) [PMID 27432908]; MRPS15 (BioGRID) [PMID 27432908]; MRPS16 (BioGRID) [PMID 27432908]; MRPS2 (BioGRID) [PMID 27432908]; MRPS21 (BioGRID) [PMID 27432908]; MRPS25 (BioGRID) [PMID 27432908]; MRPS26 (BioGRID) [PMID 27432908]; MRPS35 (BioGRID) [PMID 27432908]; MRPS7 (BioGRID) [PMID 27432908]; MYC (BIND) [PMID 12808131].
DUSP11 interacts with NIPAL4 (BioGRID) [PMID 27432908]; NOTCH2 (BioGRID) [PMID 33961781]; NPM1 (BioGRID) [PMID 33961781]; PABPC5 (BioGRID) [PMID 33961781]; PLEKHA4 (BioGRID) [PMID 31091453]; PLOD1 (IntAct/BioGRID) [PMID 28514442, 33961781]; PPP1R15A (IntAct) [PMID 29109149]; PRG2 (BioGRID) [PMID 26186194]; PRKCA (IntAct/BioGRID) [PMID 28514442, 33961781]; PRR11 (IntAct/BioGRID) [PMID 26186194, 28514442, 33961781]; PRR3 (BioGRID) [PMID 33961781]; PTGES3 (BioGRID) [PMID 27432908]; QARS1 (IntAct/BioGRID/HPRD) [PMID 16169070]; RAF1 (BioGRID) [PMID 36244648]; RARA (BioGRID) [PMID 33961781]; RBMS2 (BioGRID) [PMID 33961781]; RNF4 (BioGRID) [PMID 29180619]; RNH1 (BioGRID) [PMID 33961781]; RPL13 (BioGRID) [PMID 33961781]; RPL15 (BioGRID) [PMID 33961781]; RPL32 (BioGRID) [PMID 27432908]; RPL36AL (BioGRID) [PMID 27432908]; RPS15 (BioGRID) [PMID 27432908]; RPS2 (BioGRID) [PMID 26186194]; SRSF7 (BioGRID/HPRD) [PMID 9685386].
DUSP11 interacts with SRSF9 (BioGRID/HPRD) [PMID 9685386]; SURF6 (BioGRID) [PMID 33961781]; SYNCRIP (IntAct/BioGRID) [PMID 28514442, 33961781]; TAF1 (BIND) [PMID 12808131]; TERF2 (BioGRID) [PMID 20811636]; THOC1 (IntAct/BioGRID) [PMID 26496610]; UBE2O (BioGRID) [PMID 36273042]; ZNRD2 (BioGRID) [PMID 33961781]; ZRANB1 (BioGRID) [PMID 35944360].